# QSER1

Organism: Homo sapiens
Source: miEAA, miRTarBase mature

microRNAs (79):
- hsa-miR-3128
- hsa-miR-31-5p
- hsa-miR-101-3p
- hsa-miR-514a-3p
- hsa-miR-23c
- hsa-miR-6822-5p
- hsa-miR-6844
- hsa-miR-409-5p
- hsa-miR-4668-5p
- hsa-miR-6830-5p
- hsa-miR-4272
- hsa-miR-92b-3p
- hsa-miR-613
- hsa-miR-627-3p
- hsa-miR-4308
- hsa-miR-4732-5p
- hsa-miR-3665
- hsa-miR-9500
- hsa-miR-224-3p
- hsa-miR-7-1-3p
- hsa-miR-6809-5p
- hsa-miR-6083
- hsa-miR-616-3p
- hsa-miR-371a-5p
- hsa-miR-548e-5p
- hsa-miR-642b-3p
- hsa-miR-5584-5p
- hsa-miR-5702
- hsa-miR-4294
- hsa-miR-514b-3p
- hsa-miR-7159-5p
- hsa-miR-505-3p
- hsa-miR-5680
- hsa-miR-1266-3p
- hsa-miR-3074-3p
- hsa-miR-92a-3p
- hsa-miR-3613-5p
- hsa-miR-4274
- hsa-miR-642a-3p
- hsa-miR-4793-5p
- hsa-miR-4777-3p
- hsa-miR-450a-5p
- hsa-miR-657
- hsa-miR-522-3p
- hsa-miR-338-5p
- hsa-miR-6832-5p
- hsa-miR-3686
- hsa-miR-3919
- hsa-miR-4762-5p
- hsa-miR-362-5p
- hsa-miR-4470
- hsa-miR-501-5p
- hsa-miR-1-3p
- hsa-miR-4289
- hsa-miR-7-2-3p
- hsa-miR-100-5p
- hsa-miR-500b-5p
- hsa-miR-421
- hsa-miR-6791-5p
- hsa-miR-23a-3p
- hsa-miR-495-3p
- hsa-miR-4495
- hsa-miR-8073
- hsa-miR-6750-5p
- hsa-miR-182-5p
- hsa-miR-32-5p
- hsa-miR-135a-3p
- hsa-miR-7113-3p
- hsa-miR-221-5p
- hsa-miR-548c-3p
- hsa-miR-206
- hsa-miR-23b-3p
- hsa-miR-130a-5p
- hsa-miR-4756-3p
- hsa-miR-3674
- hsa-miR-4292
- hsa-miR-4662a-3p
- hsa-miR-5688
- hsa-miR-4742-3p
